# PKP2

Organism: Saccharomyces cerevisiae
Source: YeastEnrichr library PPI Hubs BioGRID 2018
Set type: interaction partners of the named gene

Genes (100):
MLF3 DAP2 SKG1 UBP10 SOL2 RPS1B HSP82 ADE17 VAM6 MAK5 YPK3 WHI5 GSY2 PXL1 PFS1 ARC1 OSH2 PKP1 PUF3 YPL077C MBR1 BUD6 MAM33 PAH1 SNX41
DOS2 MGA1 PFK26 ZUO1 PRR1 AVT1 DPS1 CWC25 YPT35 POX1 VHS2 DHH1 SIP5 NNK1 NBA1 KSP1 LCL1 TPK3 TPO1 GSF2 MLS1 AKL1 NAB2 YGR266W MTM1
BAG7 LAC1 OKP1 YIF1 CMS1 TOM71 NCR1 AZF1 ICS2 ALY2 REC104 BMH2 SSC1 ATG1 MSN4 YDR042C PTK2 SCM3 YMR196W PRS1 SSD1 ALR2 UTR1 CCR4 NMT1
FMP16 NPL4 ORM1 IGD1 HBT1 FOL2 NAP1 SET5 SRP40 ALG6 ISW1 TPK2 ENT4 MNR2 YJL070C SPO7 SMX2 ZRG17 SEG1 TPK1 SMY1 STF2 CMK2 ICP55 FRA1
